# telomerase holoenzyme complex assembly

Organism: Mus musculus
Source: Gene Ontology annotations
Aspect: biological process
Evidence codes: IBA biological aspect of ancestor; IDA direct assay; IEA electronic annotation; IMP mutant phenotype; ISO sequence orthology

The aggregation, arrangement and bonding together of a set of components to form a telomerase holoenzyme complex.

Genes annotated directly (6):
- Nvl (nuclear VCP-like): involved in, IEA; ISO
- Naf1 (nuclear assembly factor 1 ribonucleoprotein): involved in, ISO
- Dkc1 (dyskeratosis congenita 1, dyskerin): acts upstream of or within, IMP PMID:15240872
- Hsp90aa1 (heat shock protein 90, alpha (cytosolic), class A member 1): involved in, IEA
- Hsp90ab1 (heat shock protein 90 alpha (cytosolic), class B member 1): involved in, IEA
- Ptges3 (prostaglandin E synthase 3): involved in, IDA (causally upstream of telomere maintenance via telomerase) PMID:10197982; IBA; IEA; ISO

Identifier: GO:1905323
Synonyms: telomerase holoenzyme complex formation
Parent terms: is a protein-RNA complex assembly
